M.dra
Caenorhabditis elegans, WormBase anatomy annotations

post-embryonic cell of pedigree M.dra

Identifier: WBbt:0007170
Parent terms: is a post-embryonic cell

Genes expressed here (3):
- fozi-1 (Formin-homology and zinc finger domains protein 1): WBPaper00028855
- hlh-8 (Twist-related protein): WBPaper00003174
- mls-2 (Homeobox protein mls-2): WBPaper00026712
